# primitive hindgut

Organism: Mus musculus
Source: Alliance of Genome Resources curated wild-type expression
Aspect: anatomical structure

Genes expressed here (15):
- Ap3b2 (adaptor-related protein complex 3, beta 2 subunit): (TS12, RT-PCR) PMID:29093530
- Dppa3 (developmental pluripotency-associated 3): (TS12, immunohistochemistry) PMID:28322735; (TS13, immunohistochemistry) PMID:28322735
- Foxa2 (forkhead box A2): (TS12, immunohistochemistry) PMID:28322735
- Hoxd13 (homeobox D13): (TS13, RNA in situ) PMID:7579515
- Lama1 (laminin, alpha 1): (TS12, RT-PCR) PMID:29093530
- Mixl1 (Mix paired-like homeobox): (TS14, immunohistochemistry) PMID:24632399
- Onecut1 (one cut domain, family member 1): (TS14, RNA in situ) PMID:9441665
- Phkb (phosphorylase kinase beta): (TS12, RT-PCR) PMID:29093530
- Pou5f1 (POU domain, class 5, transcription factor 1): (TS12, immunohistochemistry) PMID:28322735; (TS14, immunohistochemistry) PMID:18213575; 2 more
- Ret (ret proto-oncogene): (TS12, RT-PCR) PMID:29093530
- Runx1 (runt related transcription factor 1): (TS12, knock-in reporter) PMID:24632399; (TS13, knock-in reporter) PMID:28322735
- Shh (sonic hedgehog signaling molecule): (TS12, RNA in situ) PMID:20145239; (TS14, RNA in situ) PMID:20145239
- Sp5 (trans-acting transcription factor 5): (TS13, RNA in situ) PMID:24475213
- Sp8 (trans-acting transcription factor 8): (TS13, RNA in situ) PMID:24475213
- Zfhx3 (zinc finger homeobox 3): (TS12, RT-PCR) PMID:29093530

Further genes annotated to more specific terms (6):
Hsp90aa1, Ifitm1, Ifitm3, Kit, Pecam1, Trp63

Identifier: EMAPA:36702
Parent terms: part of hindgut diverticulum
Child terms with annotated genes: primordial germ cell of hindgut (8)
